Curated Gene Ontology annotations of one organism
Evidence codes: ISS sequence or structural similarity

3'-5' DNA helicase activity (molecular function, GO:0043138)
- SSL2 (General transcription and DNA repair factor IIH helicase/translocase subunit XPB): enables, ISS

ATP hydrolysis activity (molecular function, GO:0016887)
- SSL2: enables, ISS

dUTP diphosphatase activity (molecular function, GO:0004170)
- DUT1 (Deoxyuridine 5'-triphosphate nucleotidohydrolase): enables, ISS

nucleus (cellular component, GO:0005634)
- SSL2: located in, ISS

Organism: Antonospora locustae
